GO term: dopamine secretion
Species: Rattus norvegicus
Database: Gene Ontology annotations
Description: The regulated release of dopamine by a cell. Dopamine is a catecholamine and a precursor of adrenaline and noradrenaline. It acts as a neurotransmitter in the central nervous system but it is also produced peripherally and acts as a hormone.
Identifier: GO:0014046
Parent terms: is a signal release; is a catecholamine secretion
Child terms with annotated genes: somato-dendritic dopamine secretion (1)
Aspect: biological process
Evidence codes: ISO sequence orthology

Genes annotated directly (2):
- Comt (catechol-O-methyltransferase): acts upstream of or within, ISO
- Gnat1 (G protein subunit alpha transducin 1): acts upstream of or within, ISO

Further genes annotated to more specific terms (1):
Slc18a2
